mxl-3 (Protein mxl-3) (part 1 of 2)
Caenorhabditis elegans, TF2DNA, genes with a predicted binding site upstream

Predicted targets (5737):
E02H9.3, hpo-26, R13A5.11, tmem-39, K09C8.9, sra-3, C50F4.4, T28C6.11, srj-6, scl-13, T27F6.10, dli-1, pdl-1, suro-1, clec-77, sgca-1, acs-1, tag-115, C02B10.6, nep-23, nurf-1, fbxa-179, sld-2, ZK1321.4, clec-165,
R07G3.8, B0546.4, C06H5.14, R09A8.1, F47B8.2, C03G6.17, C18A3.7, B0302.5, arl-3, dnj-20, C08G5.6, R13H9.6, act-4, R03G8.1, klp-19, ttm-1, C34E11.7, unc-2, trr-1, B0034.5, ZK185.1, F23C8.7, C34G6.3, Y38H6C.13, F21C10.10,
tmem-231, epg-5, H02F09.3, C30F12.5, F42A9.3, egg-1, Y54G2A.48, phat-6, W10D9.1, Y70C5B.1, ttr-51, F19C7.6, F55G7.4, K06B9.2, his-46, mltn-9, cyb-2.1, K10H10.13, C26E1.1, rad-51, clec-126, K12H6.12, Y64H9A.2, H25P06.5, ceh-13,
ech-1.2, nspe-7, nol-14, clpf-1, C26D10.4, F10E9.4, C36B7.8, srt-2, hip-1, T05A1.5, trxr-2, ife-1, atg-13, T22B7.7, ZK1240.9, slc-25A32, F32D1.3, tmem-135, F38B6.4, fut-8, Y57G11B.6, Y54G2A.49, crtc-1, egas-2, dct-19,
C50F4.6, fut-6, Y73B3A.13, snrp-40.1, cyn-8, F35C8.5, C04H4.1, cdgs-1, C14A6.6, atln-1, Y57A10C.10, K11D2.1, Y50E8A.12, C17C3.11, C54E10.1, wdr-83, trpp-10, ZC21.10, nas-33, C35D10.7, slo-1, mlc-3, amdh-1, agef-1, mrps-24,
lurp-1, srh-79, clp-10, fut-3, nekl-2, myrf-2, T05F1.7, M05B5.7, C06E1.7, his-45, xrep-4, srt-71, ndx-2, pqn-24, mrpl-13, mrps-31, sds-22, sre-55, cec-3, eat-20, F35D2.3, T27A1.3, ceh-27, srbc-50, R08E5.1,
lec-11, bcas-2, F59E12.3, fbxb-106, mecr-2, Y39A3A.2, pqn-8, pole-2, T20F5.4, fbxb-58, F57B9.8, ephx-1, F16H6.6, ferl-1, erp-44.1, isy-1, R13H4.7, snf-3, F42E11.3, gmn-1, npp-5, srw-115, K05F6.8, F42A9.7, nog-1,
bath-38, prx-11, srj-4, sol-2, C33B4.4, fbxb-6, Y48B6A.5, C14C11.2, rplp-2.1, hcp-2, stip-1, W09C3.8, R11G1.7, nspe-5, str-55, K09C4.9, twk-24, pkc-3, sand-1, hum-2, akap-17A, F14D2.14, twk-49, cox-4, clh-4,
T09B4.5, F14B8.6, B0304.2, T10B11.6, K06A1.2, nlp-49, H10D12.2, nhr-71, ceh-91, rpl-14, F47G4.5, D1079.1, str-161, C25F6.6, hat-1, ZK616.2, daf-4, C45G9.2, clec-49, C26F1.1, Y19D10A.11, T25B9.4, fipr-26, nhr-256, F49C5.9,
Y69A2AR.18, idpp-2, tut-2, aakg-1, pqn-80, C05E4.7, srh-105, bath-20, nhr-180, F13A7.1, srh-38, fip-6, Y40H7A.9, Y66H1A.5, ZK637.4, F46F3.3, srw-72, F23D12.10, nipa-1, hmit-1.3, C03C10.2, W08E12.6, F42H10.6, gls-1, Y105C5A.1270,
C09B8.4, hpk-1, vars-1, Y39B6A.18, R04B3.3, ced-4, fbxa-106, 21ur-15540, T13G4.7, abts-4, cutl-3, nlp-23, pole-3, swsn-7, ZK524.4, hex-3, tag-273, C11H1.8, nuo-3, Y51F10.4, T05A8.8, djr-1.1, csa-1, C28D4.8, sel-2,
W02G9.10, F14H12.2, ZC239.3, meg-2, Y40C5A.4, W04G5.16, tasp-1, srh-154, Y75B8A.13, F01E11.3, gpx-4, str-74, Y39A1A.3, cuti-1, sto-3, ssq-4, sdpn-1, B0303.16, T23H2.3, gbas-1, nuaf-1, tag-138, T05C12.8, M60.7, F21F3.4,
cyts-1, pssy-1, nabp-1, eak-7, Y39A3A.3, math-50, dhsl-4, clec-105, ZC412.3, trp-2, madf-4, R03H10.6, tmem-189, ZK1251.3, C29F7.3, erp-44.3, nlp-29, srz-67, H20E11.3, K10D6.3, rexd-1, spch-3, ceh-39, pals-1, act-3,
ZK666.8, nhr-19, abch-1, fbxb-69, fkb-3, sel-10, best-1, vep-2, T08B2.11, mrps-25, sre-32, F48C1.5, F28D9.4, C02H6.3, arx-6, endu-2, F53B3.3, F28F9.3, clec-249, C17C3.9, H20J04.1, Y38C1BA.4, B0281.4, srz-63, Y6E2A.4,
Y23B4A.1, F41C3.1, Y41E3.8, txt-7, T08D2.2, str-87, C07G1.7, T19C3.5, fmil-1, nab-1, edg-1, twk-1, Y65A5A.1, unc-98, K09C4.7, F46F5.4, txt-10, unc-16, Y61B8A.6, ins-14, wshc-5, hprt-1, K05F1.8, dcap-1, cht-1,
Y54G2A.40, wht-4, ivns-1, W08F4.11, nuc-1, sars-1, F19B10.11, lido-3, rme-4, srw-59, glrx-22, poml-4, fli-1, enu-3.4, math-5, enu-3.6, snn-1, C49C3.8, ncs-5, R09H3.2, C48B4.10, ZK688.5, nlp-9, fbxc-27, T04F8.7,
C17A2.3, Y71A12B.8, ced-1, F59A2.5, mig-22, trpl-3, let-607, Y47G6A.22, acp-4, abu-9, C55C3.2, Y37D8A.4, cls-1, cdh-7, ptr-11, T08G5.15, pals-34, W02H5.11, lst-2, str-139, Y69A2AR.19, T11F9.1, gst-27, C53B4.2, ret-1,
C36H8.1, ubr-1, tnsl-1, C17E4.10, hsp-17, Y43F8C.9, cutl-26, F44E7.3, nsph-3.2, C49C3.10, Y4C6A.1, H14A12.3, C25E10.16, Y75B7B.1, T22C1.8, yif-1, srw-13, rml-3, ora-1, K04H8.2, cest-5.1, T23B3.5, F18E3.11, K01A12.4, mls-1,
Y53F4B.51, C08E8.5, C05B5.17, ivd-1, Y59E9AR.2, srv-22, srh-266, ssq-1, idpb-5, K04A8.10, F42A6.6, F59F4.3, acl-11, clec-265, Y72A10A.1, Y82E9BR.19, K04C2.3, dct-1, srlf-14, srg-15, gar-2, K10G4.15, ZC404.15, C10B5.1, Y48G8AL.7,
vha-20, lgc-14, F22H10.1, ucr-2.1, F07H5.10, sec-12, Y92H12BR.3, Y71A12B.23, F43C11.11, clec-261, F36D1.15, F46G11.2, pch-2, sir-2.2, T19A5.3, clp-2, mcm-6, R105.1, pod-1, srbc-39, nhr-136, cutl-23, srd-61, C09E7.7, osta-2,
ref-2, prp-39, C10A4.4, F53H4.2, F59H6.3, srz-9, T07A9.15, pcp-3, T05E12.9, H01M10.2, sri-5, src-1, Y57G11C.36, K08C9.5, nhr-272, F32B5.7, C44H4.6, lipl-5, K02B9.3, R02C2.1, cwc-15, R07E5.11, Y57G11C.20, C41C4.9, tnt-4,
apm-1, F53C3.8, ubxn-2, sams-5, rpt-6, gex-4, gly-5, T12G3.2, rsd-3, pnp-1, his-5, Y113G7A.14, C14A6.8, F31D5.2, ocr-1, daf-19, srz-60, K04C2.8, F11D5.7, gad-1, ugt-44, gsto-2, T28C12.6, pqn-36, ttbk-8.2,
slc-25A10, T06C12.14, spe-5, C38H2.2, C04G6.13, K09H9.1, M79.2, H04J21.1, ark-1, mltn-7, ncx-5, F48E8.8, lid-1, W03D8.10, Y22D7AL.15, C39E9.7, Y39A3CR.5, zipt-7.1, B0025.5, Y51H7C.15, R05H10.3, str-248, W04A8.6, Y59E9AR.10, gei-14,
pir-2, ccdc-47, dph-7, srg-41, R12E2.7, dcar-1, ttr-58, dhc-3, oatr-1, E02H4.7, R08D7.7, srbc-13, hlh-30, aars-1, Y39B6A.7, sro-1, col-147, F54F7.6, pals-33, fbxa-11, his-9, his-70, Y47D3A.32, mrpl-10, T05F1.8,
Y44A6D.6, F56A4.10, str-244, smim-14, srz-95, M01G4.1, T28F4.6, C37H5.5, T19C9.8, grd-16, F47F2.2, K08H10.6, nhr-34, dlhd-1, F40F8.12, K10F12.7, C34C12.2, C40H5.7, C09G4.4, his-58, str-238, T07H3.10, gtnt-4, Y105C5A.1272, F57G12.1,
kin-6, nlp-99, rund-1, lbp-9, Y52E8A.6, nsph-3.1, homt-1, srw-89, ugt-11, unc-11, clip-1, rib-2, tap-1, cil-7, srh-212, mcu-1, C01G6.3, K07C11.10, C54G6.3, C17E7.9, suf-1, F28B3.10, nlp-69, wdfy-2, Y71G12B.27,
dnj-25, F08G5.3, arf-5, fbxb-43, T05B4.10, nhr-104, R07G3.7, jnk-1, fbxa-46, nssp-79, F53H4.6, Y46G5A.14, crld-1, mekk-3, C49A9.10, gegf-1, sad-1, T22D1.5, F53B1.2, srw-142, H03A11.2, plr-1, mvb-12, secs-1, Y47D3A.5,
Y47G6A.18, Y46G5A.39, Y32F6B.1, F23D12.11, sst-20, K02F3.12, ZK829.7, srx-36, ZC239.5, fbxb-119, srh-17, bath-19, cuc-1, Y32G9A.13, C43F9.5, F08H9.2, hrg-5, Y75B12B.13, clec-142, ZK380.4, F42G2.5, C28D4.4, fbxb-67, nspb-12, Y82E9BL.6,
fbxb-68, F58D5.6, F14H3.12, ZC204.14, srx-128, E04D5.4, C35E7.11, F57C2.4, Y54G2A.12, cpf-2, tars-1, K12H6.2, dhhc-7, F25H5.7, F53E4.1, K10H10.10, Y73B6BL.28, W04B5.3, hgo-1, T26G10.4, ZK783.7, AC8.11, chs-2, Y51A2B.5, T26C12.2,
pcs-1, D2096.6, srab-2, Y43F11A.1, M03D4.4, fbxa-157, K07H8.12, ZC374.2, rps-3A, R02E12.5, C45G9.11, dbd-3, Y54G2A.18, gld-1, C01G12.13, clc-7, fbxa-169, nhr-32, ugt-40, F48B9.8, F53E4.2, nhr-281, Y4C6B.1, kcnl-1, AC7.3,
Y39F10A.3, Y53F4B.39, sss-2, coq-2, clp-8, cest-6, F54E12.2, let-92, ppm-2, csp-1, T04A6.3, lam-2, B0252.1, T20D4.9, enri-1, F58D5.9, T23G11.10, coa-4, rrf-2, F08F3.8, F14F9.5, set-1, rod-1, acr-11, F20E11.7,
wdr-23, srh-76, glb-11, sft-4, fbxa-151, Y57A10C.1, crp-1, ZK507.3, smp-1, Y61A9LA.1, ace-2, F22G12.4, Y45G5AM.7, nipi-4, sup-17, F32D8.15, erd-2.2, M195.4, T05A12.3, clec-134, upp-1, Y7A5A.7, fbxa-65, F42G4.2, C18D4.6,
sri-32, fos-1, kin-29, fipr-9, sms-2, Y37E11B.5, Y41C4A.11, T08E11.8, mrpl-35, F46B6.9, W07E11.1, elt-6, snr-4, C04E7.4, hmg-5, nmt-1, ilys-6, smk-1, sre-45, nra-1, W02D3.12, fbxb-30, F14E5.8, T25B9.6, T06G6.3,
cnd-1, pas-1, hlh-15, irld-32, B0041.5, C28H8.3, lin-66, fbxb-38, F09B12.5, fbxa-6, spp-8, C25F9.5, viro-2, nnt-1, Y113G7B.12, abl-1, gst-43, AH6.17, apy-1, col-87, T04D3.1, hlh-27, gas-1, grd-8, clec-183,
ZK858.6, F36H1.11, C18D4.8, nduf-9, paxt-1, fbxa-54, F09B12.3, C52E4.12, Y50D7A.8, C03A7.12, Y7A5A.3, kcc-1, fbxa-112, F23H11.2, pqn-26, T21B4.15, C35A5.10, pgp-3, F40G9.18, T27A8.4, ssp-9, srj-7, acr-23, Y26D4A.21, nrx-1,
R10E9.3, eri-1, col-120, pals-9, gmpr-1, idpp-12, ugt-50, srh-41, F36A4.3, F35C11.4, nas-20, flwr-1, eef-1A.2, W04E12.2, Y73F4A.3, C27B7.6, adt-1, F36H12.10, idhg-2, best-12, gst-20, F36H9.7, toe-4, F45E10.2, acc-3,
H06H21.11, zig-2, nhr-16, C54E10.10, adh-5, T09F3.4, gtnt-35, nex-1, C04C3.4, cng-2, kola-1, tctn-1, T06G6.4, B0410.1, F10E7.1, tsen-2, W10G6.6, spr-2, vps-52, scav-3, ZK1320.11, nstp-10, srsx-13, rnf-5, F40A3.7,
scl-25, vit-4, clec-122, ceh-37, F35F10.14, rga-9, gcy-4, T16A1.5, T11F9.7, pqm-1, M199.2, srj-14, W01A11.7, Y105C5B.17, daf-1, ZK945.7, H01M10.1, eea-1, F54C4.4, C10G8.3, Y41G9A.10, hpo-12, abu-12, R08D7.4, degt-1,
srw-121, W08F4.12, F59A6.4, H40L08.2, snfc-5, Y39B6A.1, cct-4, gtnt-20, B0432.11, nlp-35, pph-4.1, popl-4, cdh-9, Y75B8A.28, popl-7, nhr-18, C04C3.9, F54H5.5, ugt-37, srz-8, mut-7, Y116A8C.43, Y23H5B.7, F21D5.6, Y38F1A.2,
cyp-35C1, B0273.1, col-53, T21E8.5, K09D9.3, F35E8.4, T07H3.8, T19D12.5, cpsf-3, ZK622.5, gst-26, C27A2.8, M04C9.2, spig-14, F37H8.7, fbxb-87, syx-17, rrp-1, twk-29, F40H3.6, mrpl-49, T16G1.9, F09F7.5, sre-15, K02E11.6,
gpa-4, F09C8.1, ptp-3, clec-101, F36A4.1, nrd-1, F48E8.4, T02H6.9, Y45F10B.12, C38D4.7, F07B10.4, clec-98, F22G12.8, gpdh-1, eif-2Bbeta, F19C6.4, ddx-35, grl-15, H05C05.3, pqn-71, T09A12.1, Y48G8AR.2, nmr-2, M03F4.4, cyp-14A2,
sli-1, C03B1.3, Y45G12C.10, pgph-2, T09B4.3, T05B9.1, F56D6.13, C50F2.4, C29A12.1, pals-2, C36B1.13, C32D5.11, frm-3, spe-38, F22F7.7, cyp-33C2, mul-1, mrpl-40, nhr-101, taf-8, F38B6.7, Y54E2A.9, crn-5, ZK154.4, clec-219,
F54F12.2, T19D7.5, B0238.13, C52A10.3, bckd-1A, gtf-2H4, sdz-13, ceh-36, nlp-76, spin-3, F19C6.2, F36A2.9, tsp-17, C28D4.5, C44C10.15, C37H5.14, prmt-4, ceh-63, ssp-32, mdt-29, B0361.9, D1054.19, W08E12.9, slrp-1, unc-22,
akap-1, fkh-7, col-160, fax-1, tbc-16, cyc-2.1, T06A4.1, R01B10.2, Y66A7A.9, act-2, srd-9, B0393.8, cfp-1, D2096.7, F44E7.12, K08C7.7, W10G11.17, fbxb-45, Y116A8A.4, suds-3, sec-3, T06A10.106, fipr-4, D1054.8, T22F3.7,
M03C11.9, dnpp-1, str-223, F31D4.2, str-3, fbxb-39, tba-5, R08C7.1, mttu-1, F59A1.12, K07C5.13, let-756, Y37E3.17, F28A10.10, calu-1, Y18H1A.4, his-17, dpf-1, sek-5, sql-1, ZK328.6, fat-1, cank-26, srab-14, C06E4.6,
frpr-13, ubc-12, F21G4.5, dop-4, ttr-7, ttr-55, C04E6.7, snr-1, C42C1.8, H38K22.7, F53A2.11, W06F12.3, ptb-1, Y79H2A.2, Y46B2A.3, pan-1, Y37E11AM.2, hda-4, CC8.2, rpl-32, sax-1, F56B3.4, C56G2.9, nlp-11, C31H1.7,
fbxa-22, dpm-3, smcl-1, msp-57, F44G3.7, clec-35, str-12, col-153, cutl-2, T13F2.4, F25G6.9, acdh-11, F07B7.13, msrp-3, gdi-1, mrpl-54, ttb-1, W03C9.1, ugt-51, Y67A10A.7, exo-3, scl-19, prdh-1, mon-2, 21ur-14670,
cec-7, pud-2.1, nhr-248, C09D4.1, unc-53, Y66A7A.4, ndrr-1, F10E7.6, uba-5, F25E5.9, best-23, ssb-1, ssq-2, C44B11.1, Y54G2A.16, fbxa-91, C15H9.2, fbxa-200, dbl-1, ugt-49, slc-25A42, ufd-2, T21C9.13, Y27F2A.10, cft-1,
C42D4.18, C40H1.2, dre-1, thn-1, rig-5, F22D6.9, mtm-5, R13A1.7, B0410.3, W01A8.8, sqv-5, str-230, nmy-1, egl-43, sups-1, nep-9, psme-4, srh-140, T06D4.6, F59A7.12, C18D11.3, fbxb-57, F56A4.5, adm-2, kvs-2,
acox-1.6, ZC477.10, nep-13, R10E4.7, grl-4, his-15, his-31, lips-9, Y50D4A.1, clec-33, Y65B4A.7, haf-6, sma-1, srx-97, F23F12.12, srx-115, lsm-8, gldi-7, F28H7.3, T22C8.6, rfgp-1, F31E3.2, sptf-1, F21F3.7, his-64,
Y105C5B.19, ugt-55, B0250.5, arrd-16, C46F11.4, lurp-3, ttr-20, sma-9, W05F2.7, pept-1, Y39G8B.10, sre-23, srx-47, B0205.5, W08F4.3, msra-1, atp-1, C54F6.5, Y41D4B.11, Y57A10A.29, bbs-1, srx-48, R07E3.7, cdc-14, ric-4,
skr-16, F54D5.17, maoc-1, clec-107, ZK637.15, mboa-2, lin-40, Y116A8C.463, D2005.3, col-183, clec-171, asp-18, dnc-4, Y47G6A.19, epg-9, dyf-4, F58D2.4, nssp-5, R04A9.1, H31G24.3, ZK892.6, C05B5.5, T16G1.4, srt-6, F09C6.11,
gst-42, abi-1, smap-1, wrt-10, pudl-2, nfm-1, str-263, ubql-1, nssp-51, nspb-3, C50F2.5, clec-121, F19C7.2, asns-1, wac-1.1, ztf-6, F13E9.13, pha-4, trp-4, nlp-3, pgp-13, cel-1, str-229, fbxa-202, rps-6,
cyb-1, F39B2.5, ceeh-2, nhr-82, F38H4.16, math-16, Y39E4B.6, W02H5.8, ets-5, T07F12.4, K09C4.5, snb-5, panl-2, cysl-2, paqr-2, nhr-50, unc-44, Y37E11B.1, fnip-2, K06A4.10, ZK682.7, srbc-79, ceh-28, C27F2.7, W04H10.6,
F59C12.4, rab-5, K08B12.3, pigm-1, srg-38, srd-33, fbxa-152, egl-8, ulp-4, sul-3, str-101, fbxb-98, R05G6.10, unc-63, F13A7.7, set-13, T25G12.13, Y75B8A.8, C07F11.2, acr-14, 21ur-15319, D2024.10, C08F11.7, spr-5, dbd-16,
dsl-4, F57A10.4, sre-38, twk-33, bus-22, T16G1.13, Y43F8B.25, C18E3.1, C52B9.4, T07D3.6, pbs-4, Y75B8A.31, xpb-1, Y73F8A.12, cya-1, F43H9.3, C30G7.3, Y54F10BM.12, fmo-2, T26E3.4, nhr-266, trpp-9, fbxa-139, F48A9.2, acs-2,
C33E10.8, ZK354.7, riok-1, eif-3.H, F14F8.14, F16B4.6, nssp-2, abu-10, apx-1, B0495.5, gcy-12, sru-25, F01D5.5, gipc-2, Y47D7A.15, D1007.10, lsm-5, hsf-1, sri-2, W08E12.5, srh-265, Y40C7B.4, srxa-7, F09G2.2, Y39G10AR.11,
C31B8.16, clc-18, pals-22, rha-2, Y41D4B.1, F47B8.1, sld-5, ZK909.3, B0393.7, srw-136, fbxb-115, hlh-10, ZK546.3, M01A8.1, C35D10.3, gpla-1, clec-240, nhr-282, srh-145, shw-1, C17E7.12, ZK899.6, ins-33, gst-38, fah-1,
his-12, W03F9.4, spig-7, seip-1, M142.5, cogc-3, clec-244, ribo-1, cyp-32B1, dpsm-1, Y67H2A.10, fbxl-1, F12F6.17, lipl-2, ZK945.8, pfd-4, clec-64, ZC239.22, pdi-1, fbxa-7, clec-238, W02D7.9, snt-4, cyp-13B2, ubc-21,
Y116A8C.1, C53B7.2, idpp-4, F34H10.4, znf-598, cox-19, C54D10.13, egl-23, T07D3.2, ptr-22, C06E4.3, F18E3.13, gtr-1, npr-22, clec-147, ndub-6, T05H4.4, sygl-1, luc-7L3, nucl-1, lab-2, alg-4, H03E18.1, C34F11.5, nphp-1,
vit-5, shk-1, K07F5.12, T16A9.3, Y22D7AL.6, nssp-80, npr-27, Y82E9BL.19, F16H6.8, his-35, cyp-14A4, Y57G11C.5, lab-1, K07H8.9, sra-35, ptrn-1, C04H5.7, T04B2.8, ZK662.6, sre-7, sra-39, F21C10.3, F02D10.6, ttr-52, mel-32,
F35C8.8, F22E5.20, lit-1, dod-21, F59E11.2, F37A8.2, prp-8, C50B6.9, his-57, tlf-1, zmp-2, phaf-1, prk-2, btb-19, B0238.15, C09G1.3, Y9C2UA.1, F44F1.4, F23A7.1, Y57G11C.1131, W06G6.12, srg-27, Y60A3A.25, Y105E8B.11, T13C2.2,
sup-1, moag-4, C40C9.3, C01G6.2, cyp-33D1, fipr-8, chil-7, T27E7.4, scl-23, him-5, Y38H6A.5, inx-5, clec-65, clec-212, nhr-95, lir-1, C14A11.5, B0261.8, F58F12.3, K08F4.12, F57E7.2, F18A11.5, str-41, F34D10.9, ins-6,
F17C11.13, copa-1, F38A1.15, C45H4.13, hpo-29, sri-38, clec-17, B0261.6, Y55F3AM.9, ddl-2, K07A12.5, lin-37, B0035.3, R13A1.1, ttr-57, slcr-46.3, F37B4.14, F23C8.8, T06E8.2, oac-54, taf-13, F16G10.15, K11H12.1, ilys-5, str-151,
gstk-2, tre-3, clec-208, ima-1, ddx-46, nhr-121, chil-10, pfk-1.1, cyp-34A8, T04F8.2, Y51H7C.10, met-2, gpa-18, F32B4.5, tsp-13, irld-13, rfc-3, C05C10.5, C47A10.16, K08D8.7, str-125, daao-1, ugt-52, F54H5.2, Y39B6A.30,
ugt-4, tyr-3, C27C7.5, dscc-1, Y37H2A.13, ceh-99, F33E2.4, K08D12.3, F07C3.9, rap-1, F12E12.3, Y105C5B.9, spe-46, vamp-8, T23B12.5, F28A10.5, best-25, sym-4, Y25C1A.8, F32B5.2, cbs-1, K01A2.6, fbxc-44, cror-1, nspg-10,
C46C2.5, Y73F8A.13, F44F4.3, srw-132, Y22D7AL.7, K04H4.5, C14C6.12, C52B11.5, Y37F4.6, bpnt-1, unc-82, fut-5, dbd-11, C17E4.1, F59D6.1, taf-10, npr-14, avr-15, srh-293, fbxb-63, Y45F3A.9, slcf-2, C03B1.9, C25D7.16, clec-184,
F44D12.8, pals-8, F54D12.8, ulp-5, cdc-37, rips-1, mans-3, ZK418.6, tmed-10, R03D7.15, T10E9.4, F20D6.5, H32K16.2, BE10.5, mnm-2, C35B8.3, col-157, rbm-3.1, rom-4, rde-8, srd-17, gpd-3, toh-1, nhr-242, B0286.1,
oig-3, str-155, ram-2, BE10.1, F28E10.5, fbxa-29, C54G4.7, F08F8.10, T11G6.7, gtnt-41, Y54E2A.8, pgm-3, F54D5.7, E01B7.2, AH9.6, ddn-3, acl-3, F17E9.3, cyp-14A3, T26E4.4, srlf-3, dhs-8, ppat-1, F26A3.4, F46H5.5,
C27C12.1, T04B8.5, pmlr-1, ZK1067.4, nhr-250, mth-2, fbxa-154, C02F4.4, vha-18, Y47H9B.2, R144.3, moa-2, C15F1.8, dhs-1, oac-39, T27A1.2, srh-75, tomm-70, C06A5.8, nhr-91, btbz-2, Y80D3A.8, C02B8.12, clec-132, rom-5,
bath-44, dhc-1, fbxa-90, vet-1, srv-24, R05D7.2, ndub-8, puf-9, rps-26, cdk-14, set-8, C46F11.6, srxa-15, Y119C1B.1, T25D1.1, srh-243, C43E11.12, lat-1, T10B5.2, srh-19, ksr-2, F29D10.2, C46A5.4, mob-4, 21ur-11407,
T05F1.2, otpl-5, scl-26, R12B2.8, wdr-46, dpy-22, aap-1, srab-17, F26A1.14, F28B3.1, klo-1, npp-4, spe-15, sdz-16, Y58A7A.4, rml-5, str-40, thoc-1, F01G12.6, his-62, F09C6.12, ced-8, C44B9.3, elo-6, Y48G1BL.6,
pfs-2, fbxb-37, pqn-27, math-23, cld-1, Y59C2A.2, spe-11, bmk-1, grsp-3, fbxa-45, T01E8.1, his-10, srw-145, C17B7.3, pals-7, F12F6.1, hsd-1, F56B6.6, F46A9.2, D1022.9, gld-2, F44G4.7, txt-11, T22D1.8, Y23H5A.2,
lact-6, rpm-1, aat-3, W01G7.4, sknr-1, F43C11.2, lag-2, intk-1, sdz-27, unc-105, str-85, nol-9, sprp-4, gpa-3, T22D1.18, mpz-1, C55A1.9, git-1, C16B8.3, srw-95, piit-1, shq-1, clec-254, M162.7, C53D5.1,
srg-61, daf-16, Y39B6A.34, F53B2.5, his-44, ufd-3, asm-3, F36A2.7, F40H6.5, zipt-3, F47B7.6, elo-8, hphd-1, magi-1, tbp-1, T07F8.1, F54D10.5, H20J04.7, srt-1, ula-1, dhs-17, gcp-2.1, T20F5.6, T22C1.1, fbxa-174,
srj-57, nssp-35, cam-1, best-26, tsp-15, rilp-1, spe-55, F59C12.3, T01H3.5, mask-1, arrd-21, Y71F9AL.2, mig-14, T06D10.3, Y32H12A.9, Y92H12BL.5, sfxn-1.1, F44E5.15, sri-15, W03D8.9, F38B2.6, F36D1.12, phb-2, clc-25, gcy-33,
fkh-2, R148.7, clec-252, K10H10.5, B0457.2, C50B8.5, 21ur-11429, Y45G12C.4, fbxa-220, npp-20, R07E3.4, atp-3, Y106G6G.1, grl-29, nlp-56, F49H12.7, F53F4.11, ints-8, T18D3.1, F59A1.15, ZK546.2, che-2, dac-1, gfl-1, Y65B4A.2,
F34D10.8, asm-1, mrpl-1, dct-9, ergi-1, epg-8, C33D3.5, slc-25A51, gtnt-10, C38C3.7, nhr-107, str-177, B0244.6, C15C8.7, C30F12.4, siah-1, clec-117, T08A9.13, C40H5.2, mai-2, T03F1.6, fbxa-102, gly-10, sec-16A.2, ptr-9,
ZK632.4, C15C7.6, ndnf-1, W05F2.3, cylc-1, act-5, R07D5.2, srh-47, C45G3.4, alh-1, npp-27, epg-6, F46C5.10, hyl-2, pck-2, R53.8, wago-5, fndc-1, H06I04.6, F48G7.8, F25E5.5, K02A2.5, spe-17, F16B12.1, mml-1,
spp-2, Y75B7B.2, col-55, fbxc-14, F09C11.1, ulp-3, txt-18, sfxn-1.5, msp-55, T24D8.6, mbug-1, tmc-1, srz-24, ZK616.5, Y44A6C.2, K08A2.2, F52H2.5, Y71F9AR.2, pab-2, F29B9.7, pqn-48, T08H10.3, fbxb-62, mrck-1, lbp-2,
ech-2, T22C1.9, fbxa-66, F08A8.8, lips-1, Y53C12B.7, tbx-38, nduv-3, idpp-5, pek-1, hsp-4, nspa-2, srh-281, idhg-1, Y59H11AR.4, cul-2, Y51H7C.9, Y17G7B.23, tres-1, aat-2, C36C5.4, M01H9.3, R05G6.11, his-29, akt-2,
Y43D4A.1, syg-2, F46B3.14, pax-3, B0393.4, Y46H3C.7, bub-3, Y67A10A.2, str-9, clec-264, srv-34, T22B11.3, Y97E10AR.1, ubh-1, F59A1.16, K11E4.1, idpp-6, F54B11.8, eat-4, ZC404.1, Y24D9B.1, lys-5, W10G11.4, grl-30, Y5H2A.4,
W02D7.6, grl-16, glo-4, Y45G5AM.3, arle-14, ZK1193.3, swt-4, C46E10.8, F36G9.13, plc-1, F19F10.8, snpc-4, F46F5.14, F15H9.1, hlh-4, maph-1.3, immt-1, tdo-2, pkn-1, W06D11.2, srh-223, exos-3, rad-50, tag-244, ile-1,
ztf-1, F23B2.10, F22B8.3, skih-2, cwf-19L1, eif-2gamma, F56D1.1, Y82E9BR.5, fask-1, ttbk-3, wdr-5.3, Y43F11A.4, try-16, fcho-1, F46F5.1, F28C10.1, nhr-210, ZK1307.1, F31B9.3, C06E7.4, evl-18, ari-1.1, F26G5.1, tom-1, flp-17,
eif-3.E, rrsr-1, Y102A5C.4, csb-1, lpd-6, unc-37, F31B9.4, arrd-19, srh-210, C47B2.9, nmad-1, gly-6, T05A8.1, dnc-5, ZK218.4, F55D12.6, T11F9.14, T05B4.12, cyp-37B1, figl-1, Y53C10A.10, cln-3.1, C56C10.9, T01D1.8, srx-125,
F43G6.10, C31H2.14, mtl-2, C08E3.13, phat-2, sre-6, clec-91, T08D2.8, slr-2, syx-2, 21ur-14437, K10G4.16, cutl-6, F33E2.10, dna-2, srh-72, F07F6.1, Y43E12A.3, C01C4.2, C31A11.13, gap-2, ssl-1, unc-93, pcbd-1, K11C4.1,
madf-5, spp-4, K01D12.15, K02F6.4, C36C5.14, vab-23, C30B5.6, K06B4.4, dys-1, ten-1, Y82E9BL.5, E02C12.6, tig-2, edc-4, fbxb-70, flp-15, T19C3.3, F55G1.6, nlp-101, D1054.3, acr-25, W07B8.4, C17H11.5, F07A11.4, zhp-1,
M163.11, lig-4, Y46G5A.34, W09G3.6, cest-9.2, cra-1, twk-43, str-7, nlp-28, T23E7.2, ZK1248.5, osp-1, sucl-2, Y17G7B.18, Y14H12A.1, T28A8.4, tbx-2, fipr-22, max-1, F07H5.7, M03F4.6, nlp-22, rab-18, ZK686.5, K10G4.10,
Y37H2A.18, F57H12.6, kcnl-4, Y54F10AL.1, F56C9.10, Y53C10A.6, C49A9.6, Y49F6B.9, H05L14.1, R12G8.1, B0205.10, kbp-4, F36H2.6, C09H10.9, R12C12.4, Y65B4BL.7, F36D4.1, ZK1290.14, tag-281, prom-1, ttr-45, grl-6, srx-58, ttr-23, M01E5.2,
Y17G7B.19, attf-4, fbxa-149, exc-15, bltp-3B, rho-1, F02D8.4, F09C6.13, C14C11.7, F17A9.5, test-1, F54E4.4, par-1, C24B9.3, cng-3, his-33, seb-3, F53G12.8, nhr-4, jip-1, M03C11.1, Y43H11AL.1, srab-4, pals-40, T28C6.7,
T03G6.3, ZC84.1, W05F2.6, srxa-10, str-178, oig-1, sec-20, C16C4.17, C23H5.11, F14F7.4, F41D3.8, F28F5.6, F46C5.4, B0554.7, pudl-1, ZK637.12, W04G3.10, ssp-11, F08D12.12, W10C8.3, F40F8.5, clec-88, zig-5, C03G6.6, rnp-1,
fbxb-81, sucl-1, lipl-7, F59E11.5, crb-1, Y34D9A.3, hel-1, R148.3, dpy-7, ubc-23, ZK1127.13, aos-1, gpn-1, cln-3.3, ndx-8, mrps-30, pmk-2, VB0393L.2, mboa-5, cdc-42, F38A6.5, btb-3, F55D12.1, vps-33.1, R07B7.2,
M04F3.2, irg-8, dph-1, F10G8.9, F07A11.5, ech-6, C13C4.7, T04A6.1, msp-76, sco-1, txt-6, Y16B4A.2, fbxc-49, mrpl-19, M01F1.4, F35F11.2, fbxa-31, irld-22, sre-27, twk-22, ssup-72, sdf-9, F36H12.4, K12H6.8, B0513.6,
inx-20, sri-63, C16E9.2, F10C2.7, srh-185, Y82E9BR.6, C35E7.9, C27D8.4, F10B5.2, B0272.3, H17B01.2, F01F1.15, irg-3, F33H12.1, ztf-27, txt-5, F18A11.2, nhr-30, sru-16, str-119, ZK1320.5, cutl-13, cla-1, F54A3.5, C36E6.8,
pyp-1, clec-83, F53E10.3, psf-2, bath-29, F46B3.9, nhr-192, Y53G8AR.5, Y71F9AL.12, bcat-1, F54E4.2, pqn-35, vab-10, msp-142, M176.5, ahcy-1, hic-1, php-3, lact-4, eef-1G, pei-2, Y82E9BR.1, egl-6, srlf-15, mtq-2,
snrp-3, C27D9.2, hrpu-2, C27B7.2, pqn-63, marb-1, mmad-1, rpac-19, F18A1.7, srh-131, unc-4, clec-260, Y26E6A.3, kin-14, sre-19, dec-7, srw-82, T02E1.6, ZK643.7, syp-2, K10C3.4, fut-1, znf-474, F44F1.6, srd-66,
sulp-1, F56C3.9, T07E3.3, mstr-1, F45D11.5, B0035.18, F47B3.4, his-37, mex-1, tmem-17, F31F7.1, sri-43, unc-132, ser-7, nssp-47, C18D4.4, bre-4, Y110A2AL.6, srh-292, efhd-1, tsct-1, angl-1, ugt-65, Y116A8C.10, T21H3.1,
T26E3.7, nyn-3, ZK402.1, pps-1, W02F12.2, mom-1, hex-5, orai-1, Y67D8B.2, F59E11.6, F59B2.3, F15D3.4, try-7, W04B5.5, tag-180, AH6.3, Y71A12B.11, nhr-65, duxl-1, F58G6.3, Y38C1AB.3, ZK1248.17, cng-1, D2023.3, mac-1,
str-48, C01B4.6, F54H12.8, R06C7.2, pgp-4, ccct-1, hadb-1, kal-1, ins-28, F23C8.3, enu-3.1, C52A11.5, cepr-104.3, ifd-1, Y39B6A.25, Y111B2A.2, sqrd-1, toca-1, F16B4.5, sws-1, F58B4.6, Y38H8A.1, C09G1.4, lgc-19, osm-9,
F45D11.14, F22B5.4, F57B9.1, str-67, 21ur-10032, fbxa-56, C09E8.1, sra-7, agl-1, srv-9, K12G11.6, Y57G7A.11, Y110A2AL.2, acbp-5, vha-4, alg-3, clec-42, dct-13, Y57E12B.4, ztf-7, fbxb-100, C03A3.1, lgc-46, fitm-2, F14D2.8,
Y52D5A.1, spp-11, rgs-6, zipt-1, dos-2, scl-3, unc-47, srd-74, Y42H9AR.1, srxa-16, rig-1, D2096.11, ZK813.6, C55C2.3, Y55F3AM.13, Y51A2B.9, ZK105.6, T23B5.3, cky-1, F46F11.7, F54H12.2, C35A11.4, spc-2, Y55B1AR.3, comt-5,
C46C11.3, tat-3, bli-5, gmap-1, acdh-13, dmsr-15, pri-1, ras-1, zip-6, W03B1.1, F57A8.6, cyn-1, Y43F8C.11, R119.3, glb-31, srd-70, zhit-1, C23G10.11, F13H10.9, clik-3, R09F10.8, aex-1, Y39A1A.22, dapk-1, ztf-11,
srd-72, ldp-1, clec-123, W05F2.4, Y6G8.14, Y81G3A.2, glo-1, ZK105.8, F36A2.14, cif-1, srsx-17, thn-2, dbd-8, vps-32.2, Y39B6A.9, C04G6.2, srsx-25, spe-4, Y38E10A.24, spp-5, F37C4.6, srx-18, Y45F10C.1, amn-1, F26D2.10,
srdf-3, ant-1.4, Y32G9A.2, str-267, Y73F8A.23, F21H7.5, clk-1, cab-1, M106.2, C09G1.2, tass-1, nep-18, Y39G10AR.32, srx-28, srh-181, trpl-2, str-66, Y55F3AM.21, irld-36, F07B7.8, srh-116, sru-19, C01G10.7, C54G4.2, lgc-21,
fipp-1, spv-1, ipla-2, T04F3.4, K09C6.8, str-64, srh-288, F25B5.6, srv-6, nobh-1, ZK909.7, sri-12, pbo-4, dlst-1, swt-7, mnr-1, nhr-203, F42G2.7, ptr-4, clec-114, C32D5.14, fbxb-85, nhr-225, Y9D1A.2, W03B1.3,
C24D10.6, col-156, Y32B12A.5, zfyv-19, ckb-4, F19B2.6, srd-7, T12C9.7, unc-119, cku-70, klc-1, C27D9.1, C30E1.2, gpa-15, F56C3.3, mam-1, hars-1, sut-6, W03C9.6, aqp-3, W06A7.4, rpl-3, Y46D2A.1, F35B3.7, C05G5.3,
F38A1.9, plk-2, ZC15.1, nhr-25, Y73B6BL.37, fbxc-48, fbxa-162, K11H12.7, nspa-4, set-33, tyr-5, bmy-1, R08F11.7, str-106, ZK1225.1, C27C12.4, fbxb-74, C13G3.1, Y102A11A.5, W01C8.5, mltn-11, cchl-1, T02H6.8, Y44A6D.7, ZK994.6,
Y24F12A.1, pole-1, Y116A8C.33, Y105E8A.21, C15A11.2, vmo-1, Y38A10A.2, Y47G7B.2, nola-3, asp-6, mog-3, C36F7.5, eas-1, B0205.1, lgc-17, ugt-27, F20B6.5, srgp-1, dct-16, mtp-18, rfgp-2, dyb-1, cest-27, F59A1.11, flor-1,
rpl-34, Y71F9AL.10, alh-7, F43G9.21, lgc-40, C11E4.8, C08F11.10, F53H4.4, F54D1.1, F36H12.15, glb-34, mab-10, C41H7.1, hil-6, gtnt-13, his-65, W02A2.8, F22E5.21, F21F8.5, F33H2.2, sqst-3, pcf-11, npr-17, Y47H10A.3, C12D5.4,
rbr-2, Y54C5A.1, lmd-1, C18E9.5, lec-8, W09G3.1, abhd-14, srxa-14, unc-39, srw-58, his-18, pnk-1, dom-3, T10C6.16, R09E12.9, Y17G7B.8, ptd-2, T05C12.1, tag-96, F28A10.4, syx-18, F07G11.2, F58D5.8, smg-6, F55F10.3,
unc-45, Y65B4BR.1, oac-60, F25F8.1, warf-1, ubc-22, zyg-8, F54C1.1, taf-9, efsc-1, ctsa-4.2, dpy-2, C56A3.5, C05B5.12, rnp-6, ptr-19, srd-4, cept-1, T02D1.8, wbp-11, T05E12.8, C24A8.6, plpp-1.3, R11F4.1, rgs-5,
F23F1.4, M176.11, snrp-40.2, syd-9, fbxb-66, T04B8.1, rpl-10a, W09C2.10, F35D11.4, F57B1.1, F31A9.2, atf-4, clc-24, R09E10.13, Y38F2AL.12, cic-1, srg-56, Y53G8AM.6, srx-62, Y54G2A.73, F36H12.9, sru-39, nhr-1, B0365.9, parn-1,
vps-13D, dmd-9, F13H8.8, F31B12.4, dlc-3, pde-12, tank-1, C34B4.4, rps-9, sid-2, F30A10.13, ppm-1.H, H10E21.5, sma-5, Y116A8C.38, acd-4, spn-4, Y40B10B.1, lido-6, ipla-3, C49C3.21, ceh-18, kin-5, M03F8.6, aagr-1,
cnc-5, act-1, Y73B3A.21, C01G5.4, psa-3, F28G4.2, clh-6, Y37A1A.4, F58H10.1, F07A11.1, idpp-11, R02F2.8, F15D4.4, fmo-1, ensh-1, C31G12.4, acdh-3, mtig-1, gpd-2, Y54E2A.5, T28C6.10, M05D6.5, gcy-29, dgn-3, psr-1,
fcmt-1, C36B7.2, let-413, C45B2.8, ZC395.5, eri-6, acdh-9, unc-17, D2063.1, scav-4, trm-2A, lbp-1, Y105C5B.20, T22F3.8, F37H8.2, Y45G5AM.9, nol-53, golg-2, lev-1, H04M03.11, T22F3.12, coq-3, T08G5.9, acp-1, F23B2.7
